threonine-tRNA ligase activity
Arabidopsis thaliana, Gene Ontology annotations

Catalysis of the reaction: ATP + L-threonine + tRNA(Thr) = AMP + diphosphate + L-threonyl-tRNA(Thr).

Identifier: GO:0004829
Synonyms: threonyl-tRNA synthetase activity
Parent terms: is a aminoacyl-tRNA ligase activity
Aspect: molecular function
Evidence codes: IBA biological aspect of ancestor; IEA electronic annotation

Genes annotated directly (4):
- AT1G17960 (Threonyl-tRNA synthetase): enables, IEA; IBA
- AT1G18130 (Class II aaRS and biotin synthetases superfamily protein): enables, IEA
- AT5G26830 (Threonyl-tRNA synthetase): enables, IEA; IBA
- EMB2761 (threonyl-tRNA synthetase, putative / threonine-tRNA ligase): enables, IEA; IBA
